positive regulation of reverse cholesterol transport
Rattus norvegicus, Gene Ontology annotations

Any process that activates or increases the frequency, rate or extent of reverse cholesterol transport.

Identifier: GO:1903064
Synonyms: up regulation of reverse cholesterol transport; up-regulation of reverse cholesterol transport; upregulation of reverse cholesterol transport
Parent terms: is a positive regulation of cholesterol transport; is a regulation of reverse cholesterol transport
Regulates: positively regulates reverse cholesterol transport
Aspect: biological process
Evidence codes: IEA electronic annotation; ISO sequence orthology; ISS sequence or structural similarity

Genes annotated directly (2):
- Abca5 (ATP binding cassette subfamily A member 5): involved in, ISS; IEA; ISO
- Lrp1 (LDL receptor related protein 1): involved in, ISO
